BIOCARTA_DNAFRAGMENT_PATHWAY
Homo sapiens, MSigDB C2, Enrichment Map gene sets

Genes (6):
DFFB, DFFA, HMGB1, TOP2A, HMGB2, CASP3
